Organism: Homo sapiens
Source: Harmonizome dataset GeneRIF Biological Term Annotations
Set type: biological term
Association: gene-biological term associations from literature-supported statements describing functions of genes
Measurement: association by literature curation

Genes (7):
ABCE1 AIFM1 IFNB1 MX1 SYK UBASH3A UBASH3B

Gene set: tula
